Organism: Rattus norvegicus
Source: Rat Genome Database disease ontology annotations
Evidence codes: IEP expression pattern

Genes annotated directly (1):
- Tph2 (tryptophan hydroxylase 2): treatment, IEP PMID:32219134

Disease: premenstrual tension
A combination of distressing physical, psychologic, or behavioral changes that occur during the luteal phase of the menstrual cycle. Symptoms of PMS are diverse (such as pain, water-retention, anxiety, cravings, and depression) and they diminish markedly 2 or 3 days after the initiation of menses.
Identifier: DOID:727
Synonyms: Premenstrual Syndrome; Premenstrual Tensions
Parent terms: is a female reproductive system disease; is a Menstruation Disturbances
